Methylibium petroleiphilum PM1: curated Gene Ontology annotations
Source: UniProt-GOA
Evidence codes: ISS sequence or structural similarity

glycerol metabolic process (biological process, GO:0006071)
- glpK (Glycerol kinase): involved in, ISS

glycerol kinase activity (molecular function, GO:0004370)
- glpK: enables, ISS

transaldolase activity (molecular function, GO:0004801)
- tal (Transaldolase): enables, ISS
